# PMC2390572__F8

Organism: Homo sapiens
Source: Harmonizome dataset PFOCR Pathway Figure Associations 2024
Set type: pathway
Association: protein-pathway associations extracted from figures in published literature
Measurement: association by literature curation

Major pathways affected by TFIIS knockdown in MCF7 (Pathway Figure Optical Character Recognition, )

Genes (27):
GTF2B, SLC25A19, FGFR3, NRP2, AR, RPL21, RPL27, HIP1, SERPINB5, PLXNA3, RPL41, CFI, IRAK1, TP53, KITLG, BLZF1, RPS23, RPL18, SMARCC2, MYC, CFHR4, RPL23, SMARCA4, BRD2, CDKN2A,
RPL35, MDH1

Study: PMC2390572
Link: https://pfocr.wikipathways.org/figures/PMC2390572__F8.html
